Organism: Homo sapiens
Source: Harmonizome dataset JASPAR Predicted Human Transcription Factor Targets 2025
Set type: transcription factor
Association: target gene-transcription factor associations predicted using known transcription factor binding site motifs
Measurement: association by computational motif search

Genes (1381):
H4C15, H2AC11, PPP2R3B, GYG2, H3C7, RFX1, SLC22A7, EMC10, CABP5, RBM3, OPN1MW3, LRRC8C-DT, RGPD1, RNF138, IL3RA, NLRP8, ZBED1, DHRSX, MX1, GAPDHS, ZC2HC1B, COLGALT1, MMAB, RNF7, RBM23,
PRPF38B, OR14A2, ROPN1B, MAGEA3, PPP1R15A, PRSS23, OR56A5, CEP95, ACTBL2, GIMAP1, GIMAP1-GIMAP5, RBPJ, ZNF713, PSKH1, ISCA1, SLC61A1, ZNF24, FZR1, TCEAL7, APEX1, OSGEP, NDRG4, TMEM247, TEX35, PRR20E,
DPEP1, DMTF1, RPS13, KLC3, KLF18, UGT2B28, FCMR, RNASE12, SULT4A1, GIPC3, DHDDS, NPRL2, FOXK2, BPY2C, SUPV3L1, RAB2B, KLKB1, TOX4, PDE4C, GARIN5A, HECA, ATP9B, GPR3, ZNF547, H3C13,
SPAG4, ZNF367, PINX1, POT1, ARL17B, AHCYL1, CSNK1G2, WFDC3, DNTTIP1, SIRT4, MVK, PEF1, CCM2, ASB15, FAM187B, GLT6D1, JOSD1, RBM14-RBM4, PCNX4, ACTL7B, PCNP, WSB1, FANCD2, COX7B2, DDX18,
IPO5, PURB, CCN4, SSU72L2, SSU72L1, SSU72L4, CENPS-CORT, WDR37, STMN4, SEPTIN7, MRPL55, UGT2B15, AVEN, ENTHD1, OR10K1, GABARAPL1, NMBR, VTA1, TRMT10A, PTRH2, SCIMP, SSU72, UGGT2, USP8, MPZL3,
TSSK1B, TIMM10B, ARFIP2, SLC35B3, CAPZA3, PLCZ1, CLEC2D, REG1A, OR10H3, SLC38A1, MIURF, SMCO2, SIDT1, ICA1, TSLP, AMOTL1, LELP1, WBP2NL, SPDYE8, AIG1, AKAP12, PGAP1, PIGA, SIDT2, SPATA2,
GALP, SEC24C, FAM170A, ADCK5, TMPRSS4, SPACA4, XAGE1A, SPACA7, SPTBN5, PGBD4, RAD17, PCSK9, MUC3B, ZNF146, PORCN, SNAP47, ANKRD37, PLG, MED30, MAGEA12, CSAG1, ACVRL1, RHOJ, N4BP1, TMSB15C,
CPNE6, PTCD1, ATP5MF, ATP5MF-PTCD1, FAM209B, NLRP4, ACR, SIAH1, UTS2, ADGRG3, NINJ2, IL9R, NDUFB7, VWA3A, PLIN2, CADPS, GPR85, WASHC2A, WASHC2C, ZNF506, ADRA1B, SLC22A10, TRMT9B, DCDC2B, SDHAF4,
SPATA31D4, SPATA31D3, MRPL13, SLC35B4, DISP1, OR10A4, MYH15, IRGC, CYP2D7, TPSB2, WDR70, NPEPPS, MYZAP, PYDC5, UQCC2, ETNK1, NPIPA8, APBB3, SLC35A4, XAGE5, CSP2, MARVELD1, ARMCX5-GPRASP2, ATN1, NAPEPLD,
FMC1-LUC7L2, KRTAP4-5, OR2J3, EID3, POLR2J3, TINAGL1, NANOS2, SLC71A2, SPAG5, SLFN14, SELENOP, BCS1L, TLK1, HJV, XPOT, PLPP6, OSGIN2, ZNF771, SGSM1, TEX13D, BPY2B, BPY2, OR9Q1, UFC1, COX8A,
PLAC8L1, OTUD6B, ASMT, DIO2, P2RY8, LHFPL2, PMEL, RPL3L, CFAP73, AGAP6, GPAT2, CSF2RA, RNF44, DUSP8, ESYT2, ARG2, DDX10, PKN1, PDE7A, CHGA, RRP1B, CLSTN2, ZBTB21, NSMF, ADNP2,
ZC3H4, SPATA24, ELOVL5, CCL8, DDX51, NOC4L, TBC1D25, VPS37B, YTHDC2, CMIP, MED29, PAF1, OR7D2, RAD23A, SERPINA2, DUSP12, MTHFSD, RALGAPA1, OTUD7A, AASDH, VASP, STX12, RAB11FIP3, TGIF2LY, TGIF2LX,
SULT1C4, NEDD1, CDC5L, CCL4, OGDH, SLC9A7, SLC25A37, ILRUN, TIPRL, CHCHD2, SPATA31H1, CENPW, SARAF, IRF2-DT, CMTR1, DUSP16, SOAT1, GZMB, POLG2, UBE2S, RIPK1, FOSB, PDCD1LG2, ZNF543, GREM2,
INTS7, DTL, NOL4, CIC, PARP2, PFKFB2, EBF4, SKOR2, MAGEA9, FAM76B, NLRP1, FHL5, GTF3C1, ZC3H3, SYNGAP1, STK38L, MCM10, ZNF501, SLC19A1, ADAM30, BIRC2, PABPC1L2A, OXSR1, TTYH1, GPR42,
CTC1, ZNF630, CST9L, ISX, SNAPC5, TMEM128, UBQLN3, ATP6V0A1, ZNF511, FSCN1, STEAP1B, NDUFA10, MROH7, OTUB2, SND1, GPBP1, TMEM39A, MTTP, ITFG2, TAS2R38, ZNF138, ATP5MC1, TEDDM1, ACTR1B, TEX44,
KIAA0319L, MAGEB5, FAM174A, IP6K3, LRRC74A, ANGEL1, ZNG1A, CHEK2, GALR3, GPCPD1, OGT, MCM7, TPRA1, MAGEA1, ZFY, ETF1, PDZD7, PNPLA2, CEP295NL, ETV2, BPIFA3, PCSK6, MKRN2OS, CHMP5, C3AR1,
EGLN2, LENG8, LRRN4CL, PRRG4, OR5AN1, STAM, OR4E1, AGR3, CCDC148, PKP4, CCL4L2, KRT17, COPS5, ABI2, DCUN1D1, TXN2, TBC1D26, ACP2, PPIAL4G, PPIAL4H, IL17F, SLC9B1, ATF7IP2, KLF9, SDC2,
PPM1B, SFTPA2, VAPB, PDIA3, BTBD9, ATAD3B, NR4A3, SLC35C1, COPS3, RGL4, APLP2, ALKBH7, SPATA7, SYS1, TTBK1, TLR4, PI16, KRTAP6-3, PIWIL3, MAGEB6B, ASS1, CYLC2, MROH5, DEPDC1, SOFU1,
HPCAL1, SERPINC1, CYTH4, ZC3HAV1, IDI1, WDR12, NBEAL1, IGF1, ASPRV1, GPATCH2L, MAP9, ADIPOR2, ZNF830, AASDHPPT, EFHD2, SETD7, CSNK2B, ISG20L2, POLR2M, FSTL5, DUSP3, CAV2, CHRNB3, PLK4, HAT1,
UTY, IBSP, CRK, CHEK1, IL10RA, CEP164, NPRL3, UHRF1, ARRDC5, NHERF2, ABCC2, SLC38A3, MEX3C, OR10H4, FKBP2, CCRL2, SLC12A5, LTV1, KIRREL2, IFNA6, MOSPD3, IQCF5, NDUFA6, CDC42EP1, UBXN10,
HKDC1, OCEL1, KRTAP20-3, MAPRE1, ACTL7A, UBE2V1, PPT1, CRB3, MAGEB2, INO80, KRTAP12-4, TLCD3A, SLAMF9, CLTC, ZNF581, ZNF580, ZPLD1, TMSB4X, CLEC1B, MICAL2, SOAT2, FAXC, PPIAL4E, FSBP, RPL6,
LGI1, ZNF512, TM2D1, SIGLEC7, DENND1C, GMPPB, ITPRIPL1, ICE2, LETM2, SPAM1, MC2R, CDH15, MFAP4, SLC35G3, RNF148, FILIP1, DMXL1, ZNF22, SORCS2, CDRT4, ZFHX3, HNRNPCL4, LIAS, RPL9, CCDC200,
FAM161B, SYNGR2, ZNF234, IL24, FGB, OR2I1, CXXC5, FRMD4A, TAS2R4, CYP2A6, ADCYAP1, TELO2, BCAS2, YTHDF3, LBP, CFH, VSIG2, FBF1, METTL13, RCN3, CDK15, ZNF185, SYCE3, PLA2G4C, CHMP2A,
CLDN14, DYNC2I1, MAGEA6, MAGEA2, CIBAR1, NAP1L5, NLRP13, MAGEA2B, IPCEF1, MYO1G, CWF19L1, ZBTB4, FAM81B, MAP3K20, TOM1L1, PCDHGB4, MOGAT3, WASF2, TRIM23, PDHX, CDK2AP2, PSMA8, TBCCD1, RPLP0, OR5L1,
EREG, KIF17, PRR23B, HACL2, ZPR1, NLRP2B, COMMD10, PRAMEF20, SCPEP1, COQ6, TMEM233, PRKCSH, GIT2, ZNF510, ZNF721, ITIH2, PSMA7, SEC24D, KRTAP19-3, STK25, HFE, PMS1, ORMDL1, FETUB, POLR1A,
RLF, PICALM, HTR3D, UBB, ANXA8L1, WFDC11, GIMAP8, NR5A2, SLC29A4, ZNF268, RBMS2, RIPK2, COLEC10, CEACAM1, DYM, H3-5, C4BPA, TSPYL5, PI15, JDP2, NCOR1, IKZF4, MRPS35, OR13C5, OR13C2,
OR1L4, TAS2R41, GPR160, OR5AK2, CPXM2, SPATA31D1, CCDC149, PFAS, IL15, ATAD1, ITGA6, MARCHF2, CD86, TNFAIP6, SLC23A1, CCDC174, ENDOG, SMR3B, EEF1G, NPPC, SCFD2, RBAK-RBAKDN, AKR1C1, TINAG, TAF11L7,
EID2B, TCIM, COQ4, TRUB2, ZNF84, KRTDAP, IGSF8, UBA5, SYNE2, BSND, LCE7A, PPIAP39, MRPL33, PTOV1, TMEM92, GNRH1, VPS11, SLF2, FMO4, RIOK2, ADAMTS13, OR2D2, CST9, COG8, SOCS5,
PPIP5K2, GIN1, DNALI1, OR1S2, OR51A2, VPS33A, RPA3, BTBD1, KNL1, PMPCB, OXCT2, NEO1, IREB2, TMC7, ZNF175, BRK1, OR1J4, PSME3, ARHGAP33, MPP7, MOCS2, OR5D3, MLLT11, IL20, EFCAB3,
GSTO2, PCDHB15, OR5T2, KRT31, PA2G4, SNX15, CX3CR1, SCYGR2, LEMD3, CDK5RAP3, TFF3, ASCL4, UBE2E3, KRTAP6-1, FAM186A, GLIPR1, OR10A6, GFRA1, BEST2, PSMA6, ELP4, IMMP1L, TCF7L2, POLR3C, CTSL,
HLA-DQB2, DDO, PNPLA3, TEX36, CCL3, ELANE, POTEI, ARTN, ZNF334, SLC30A3, DNAJC5G, C1QTNF5, SUPT3H, EYA1, MIER3, MRPL45, IGFBP2, RBSN, FAM90A23, FAM90A7, FAM90A12, FAM90A11, FAM90A24, RNGTT, CHURC1-FNTB,
CASS4, LRRC2, NPIPA2, MICAL3, BAX, CCR3, CEP152, HS2ST1, SELENOF, ADIG, CALHM1, ANK2, GFM1, ZNF197, TMEM263, MLST8, FAM236C, WDR73, FAM90A17, FAM90A16, FAM90A9, FAM90A8, FAM90A18, PKNOX2, FUT2,
TAS2R5, EXOSC3, ABCC1, TMC1, LRRC31, TMPRSS11F, MTPN, MTM1, HERC6, COLEC12, DCAF15, F12, UNC45A, UNC45B, CXCL10, TMPRSS2, CST8, GPX8, VKORC1L1, TCP11X2, RPS27, SLC52A1, RNF11, LMOD2, ATXN1L,
MAPK1IP1L, REG4, SIRT1, TIMM50, KDM6A, LGALS14, OR52J3, OR2J2, TMEM67, GCDH, NOM1, ARPC1B, OSBP2, KRR1, DNAH14, DIDO1, ATP2B1, UGT2B11, MRPL37, DCTN4, SYDE1, TMEM17, DCAF11, TGM3, ARB2A,
SCNN1G, DEFB103B, STARD4, SPNS1, LY6G6F, PRELP, NOL6, CCAR1, OR2T5, DMRTC1B, ANKRD31, TEP1, KIAA0232, TMEM150B, PLOD1, PLVAP, SERPINA7, ROS1, RD3L, ACSM2B, OR8U3, AP4S1, NSMCE2, WASHC5, WDR91,
OR2A14, ARGFX, PNPO, FRMD1, OR51G1, CD274, GNA15, SULT1A1, SULT1A2, CATSPERT, CLDN8, TAF1L, IGFL3, SEPHS2, APBA2, CYB561D2, CWC27, AGAP2, MRPL43, OCIAD1, KRTAP21-2, C2CD5, TDRD5, FUBP3, TET1,
PQBP1, TCL1A, ZNF623, PCDHA7, CITED1, POLR1D, AGAP4, OR9H1, PGPEP1L, GPX4, EIF3K, MAP4K1, HECTD2, SPX, FOLR2, CUL2, ABRAXAS2, GARIN1A, TIMM44, RPS24, LIMS1, SGSM3, MCCC1, RETN, LY6E,
RPL7L1, AMPD2, RAMP2, CFHR2, CFHR1, GTF2IRD1, PP2D1, PRPF18, CD22, EHF, SYNDIG1L, PLCG2, LTA, SEMA4B, ASB18, TOM1, TRIM40, ZNF257, NMRK2, FICD, SNRPD2, FUT5, UBIAD1, CASR, SMOX,
TDG, UQCC6, PDE6D, KCNJ6, PRRX2, SLC25A48, OR5B17, TIGD6, HOOK2, ATP6V1B2, PTDSS2, PVRIG, SGK3, SYNM, SLC25A15, SQOR, GOLGA6L4, TSPAN5, PAFAH2, CLN5, ZNF765, LGALS3, ZNF596, VIL1, MPZ,
RBL2, CASD1, SNORC, OR2A4, OSBPL6, GREB1, PLBD2, PCDHA10, MCTS1, LUM, MAVS, KRTAP5-11, EFCAB13, AGTR1, MUC1, CDSN, APOL6, ATP2A2, FAM90A15, FAM90A20, FAM90A5, FAM90A13, FAM90A14, FAM90A3, DGAT2,
ZNF814, TBX10, VKORC1, SIGLEC9, THRSP, SFTPB, BANP, RSPO1, ACSM1, LMNB2, CCT4, ENAM, COQ9, CIAPIN1, PSMD12, SENP5, GADD45A, KLHDC7B, DNAJC5, OLIG3, RCAN1, VPS52, MUC21, RPS18, DDX60,
SAA2, STON1-GTF2A1L, S100A14, CDRT15, ACTG1, MRAP2, PAGE4, DNM1L, MXRA8, NCBP1, ISG15, TSTD2, TEAD1, UBE2H, MTURN, KYAT1, NRXN1, PPP1R2C, MAGOHB, FAHD2B, HAUS5, ACAD9, CTDNEP1, CKB, SRRM5,
ABCE1, BRAF, RBM42, MAP3K13, IZUMO2, MYCBPAP, GOLGA2, AKAP17A, NT5C1B-RDH14, KLK8, DNPEP, MMGT1, PIDD1, YME1L1, NRBF2, DXO, STEEP1, ADAT1, INPP5A, CDIP1, ZNF184, MOV10L1, ISL2, PLCD3, FAAP20,
RAB43, RNF166, CTU2, RCVRN, IGFL1, ZNG1B, TM9SF4, TUBB2A, IRGQ, YTHDC1, P2RX7, CAPN11, CAVIN2, CDADC1, CFAP44, SYNGR1, PDE4A, FBXO34, SLC35F5, ZGRF1, TFCP2, RFC3, NOLC1, GTPBP6, NEUROD6,
BBS7, RPP14, HTD2, ZBTB37, ZZEF1, DNAJC27, IZUMO1, CMSS1, THOC1, NF1, SEC61A1, PRC1, ZNF593, SMIM29, NUP133, FFAR3, SLC25A36, DIAPH3, CLTB, HSFX2, ACTL9, ZNF511-PRAP1, H2AB2, ZNF25, HAUS2,
LRRC57, BBOX1, UMPS, RHOQ, CCT8L2, SLC41A3, USP9X, ZNF317, KATNIP, MAEA, RAB3A, DDX28, DUS3L, LAMA4, NAT14, AREG, SNRK, LAP3, KIF15, ZNF473, CHD1L, FRAT1, TNFRSF12A, LARS1, CLASP2,
GNL1, RELB, COA6, CXCL16, GLOD4, MRM3, DLX6, TRA2A, SMCHD1, LRCH4, LTN1, SPAG6, DPEP2NB, PPP2CA, ATAT1, RBM18, ACTR3B, RFT1, DHRS12, MYNN, TBL3, H2BC5, RNPS1, KIFAP3, SPINT2,
MORN3, PTPRU, SELENOK, ACOX3, GTF2H1, HPS5, RAB5IF, CASP1, MED18, FKBP3, OR2M5, DPP6, CD2BP2, MOGAT1, CLCN3, NEK1, POGLUT1, TSC1, SNRPE, CGB2, BRCA2, ZAR1L, SLITRK6, ATL3, INSL6,
PRKCB, ADCY1, PCED1B, PBK, VPREB1, GOLGA6A, THAP3, CELF6, XKR6, BAZ2B, TRA2B, ZNF683, FGFR4, EDC3, PTPRK, ZNF121, FAM220A, SMIM10L3, CDC25C, KIAA1217, LGR5, CARNMT1, ALDH18A1, CCIN, CCNB1IP1,
CEACAM18, NAALAD2, IYD, GOLGA6L2, CDC42, UCN, REM2, MTRF1L, DNAI1, CBY2, OR6A2, HOMER1, RPSA, TMEM209, USP22, STARD3NL, ARSI, AJAP1, MRGPRX2, HOXC10, TNFRSF19, DYNLT3, GTF2IRD2B, KRTAP8-1, SLC9A1,
NFATC1, DNAH1, LMTK2, HOMER3, LRRTM2, SMIM31, TMEM144, GGPS1, BAZ2A, PRR23D2, HSD3B7, DDX19A, ESS2, PPM1A, RMDN3, HM13, TMEM120B, SHTN1, SNX5, CBR3, SLC25A45, CHIT1, NACAD, SUV39H2, NDUFA7,
GOLPH3, RDM1, AMZ1, TMEM51, PAFAH1B2, ALLC, MGRN1, IKBKB, PDE7B, BEND6, SLC45A1, NTMT1, CYSTM1, THRAP3, IRF7, ZBTB11, H2BC12, RSPH1, PPP4C, WASHC3, DCTN3, ZNF274, SDHAF3, MTMR9, ARID4B,
ZNF337, DDX42, ATAD3A, CMTR2, YY2, ZDBF2, PDHA1, RNASE8, TXNDC8, MGLL, SLC4A2, PADI1, LPAR6, RHAG, ASL, ENKUR, TBC1D3G, DUT-AS1, CYB5B, WARS2, SSBP1, FAM151A, TSPYL6, AMDHD2, RCHY1,
JUN, MS4A4E, ZNF675, LMCD1, EMC4, CATSPERB, PLPPR4, SMAD3, TGIF1, VAMP7, ZNF735, ZBED3, LSMEM1, SLC25A52, WBP11, HSFY1, RPL3, ERLIN2, UBAP2, ELOA2, ZNF451, VPS4B, ACY3, NPR1, PRR5L,
SCN3B, RNF182, QSOX2, OR11H1, OR11H12, ISY1-RAB43, OR6K3, SLC41A2, FAM131A, HSD17B10, SLC35H1, CYLC1, MARCHF1, NOTUM, ACHE, NUP107, MYH4, ECM2, NUP35, DEFB119, NRG1, SCOC, SH3GL2, OR10X1, BDKRB1,
DHX40, SPINK7, DESI2, CROCC, CSNK1G3, FGF12

Gene set: ATF3
activating transcription factor 3. This gene encodes a member of the mammalian activation transcription factor/cAMP responsive element-binding (CREB) protein family of transcription factors. This gene is induced by a variety of signals, including many of those encountered by cancer cells, and is involved in the complex process of cellular stress response. Multiple transcript variants encoding different isoforms have been found for this gene. It is possible that alternative splicing of this gene may be physiologically important in the regulation of target genes. [provided by RefSeq, Apr 2011] (NCBI Entrez Gene Database, 467)
Link: https://ncbi.nlm.nih.gov/gene/467
